BL9569 (MAPK7)
Homo sapiens, Harmonizome dataset NURSA Protein Complexes

Set type: protein complex
Association: protein-protein complex associations by identification of protein in complex recovered using IP-MS
Measurement: protein complex by immuno-precipitation followed by mass spectrometry

Genes (65):
- ACTB (actin beta)
- BAG6 (BAG cochaperone 6)
- CCDC88C (coiled-coil and HOOK domain protein 88C)
- CLTC (clathrin heavy chain)
- DCD (dermcidin)
- DCTN1 (dynactin subunit 1)
- DCTN2 (dynactin subunit 2)
- DYNC1H1 (dynein cytoplasmic 1 heavy chain 1)
- EEF1A1 (eukaryotic translation elongation factor 1 alpha 1)
- EEF1D (eukaryotic translation elongation factor 1 delta)
- EEF1G (eukaryotic translation elongation factor 1 gamma)
- EPRS1 (glutamyl-prolyl-tRNA synthetase 1)
- FHL3 (four and a half LIM domains 3)
- FLNA (filamin A)
- GET4 (guided entry of tail-anchored proteins factor 4)
- HDAC2 (histone deacetylase 2)
- HNRNPU (heterogeneous nuclear ribonucleoprotein U)
- HSP90AB1 (heat shock protein 90 alpha family class B member 1)
- HSP90B1 (heat shock protein 90 beta family member 1)
- HSPA1A (heat shock protein family A (Hsp70) member 1A)
- HSPA1L (heat shock protein family A (Hsp70) member 1 like)
- HSPA4 (heat shock protein family A (Hsp70) member 4)
- HSPA5 (heat shock protein family A (Hsp70) member 5)
- HSPA6 (heat shock protein family A (Hsp70) member 6)
- HSPA8 (heat shock protein family A (Hsp70) member 8)
- HSPB1 (heat shock protein family B (small) member 1)
- HYOU1 (hypoxia up-regulated 1)
- KDM1A (lysine demethylase 1A)
- KIF4A (kinesin family member 4A)
- LMNA (lamin A/C)
- MAPK7 (mitogen-activated protein kinase 7)
- MYH9 (myosin heavy chain 9)
- NPM1 (nucleophosmin 1)
- NTRK1 (neurotrophic receptor tyrosine kinase 1)
- NUCLEOLIN (nucleolin multifunctional protein)
- NUMA1 (nuclear mitotic apparatus protein 1)
- PCMT1 (protein-L-isoaspartate (D-aspartate) O-methyltransferase)
- PCMTD1 (protein-L-isoaspartate (D-aspartate) O-methyltransferase domain containing 1)
- PIK3CA (phosphatidylinositol-4,5-bisphosphate 3-kinase catalytic subunit alpha)
- PRDX2 (peroxiredoxin 2)
- RAB3GAP1 (RAB3 GTPase activating protein catalytic subunit 1)
- RALGAPA1 (Ral GTPase activating protein catalytic subunit alpha 1)
- RALGAPB (Ral GTPase activating protein non-catalytic subunit beta)
- RARS1 (arginyl-tRNA synthetase 1)
- RBBP4 (RB binding protein 4, chromatin remodeling factor)
- RBBP7 (RB binding protein 7, chromatin remodeling factor)
- RUVBL2 (RuvB like AAA ATPase 2)
- SERPINA12 (serpin family A member 12)
- SHROOM3 (shroom family member 3)
- STRIP1 (striatin interacting protein 1)
- STRN (striatin)
- STRN4 (striatin 4)
- SULF1 (sulfatase 1)
- TMEM200B (transmembrane protein 200B)
- TOP2A (DNA topoisomerase II alpha)
- TP53BP1 (tumor protein p53 binding protein 1)
- TPR (translocated promoter region, nuclear basket protein)
- TRIM21 (tripartite motif containing 21)
- TUBA1C (tubulin alpha 1c)
- TUBA4A (tubulin alpha 4a)
- TUBB (tubulin beta class I)
- TUBB3 (tubulin beta 3 class III)
- TUBB4B (tubulin beta 4B class IVb)
- UBC (ubiquitin C)
- VAC14 (VAC14 component of PIKFYVE complex)
